# 4-methylumbelliferyl-beta-D-glucopyranoside beta-glucosidase activity

Organism: Arabidopsis thaliana
Source: Gene Ontology annotations
Aspect: molecular function
Evidence codes: IDA direct assay

Catalysis of the hydrolysis of glucosidic link in 4-methylumbelliferyl-beta-D-glucopyranoside.

Genes annotated directly (1):
- BGLU44 (B-S glucosidase 44): enables, IDA PMID:15604686

Identifier: GO:0080081
Parent terms: is a beta-glucosidase activity
